GO term: cAMP response element binding protein binding
Species: Danio rerio
Database: Gene Ontology annotations
Description: Binding to a cAMP response element binding protein (a CREB protein).
Identifier: GO:0008140
Synonyms: 3',5' cAMP response element binding protein binding; 3',5'-cAMP response element binding protein binding; adenosine 3',5'-cyclophosphate response element binding protein binding; CREB binding; cyclic AMP response element binding protein binding
Parent terms: is a DNA-binding transcription factor binding
Aspect: molecular function
Evidence codes: IBA biological aspect of ancestor; IEA electronic annotation; ISS sequence or structural similarity

Genes annotated directly (5):
- crtc3 (CREB regulated transcription coactivator 3): enables, IEA; IBA
- crtc1b (CREB regulated transcription coactivator 1b): enables, IEA
- crtc2 (CREB regulated transcription coactivator 2): enables, IEA; IBA
- atf4a (activating transcription factor 4a): enables, ISS
- crtc1a (CREB regulated transcription coactivator 1a): enables, IEA; IBA
